# Hypoplasia of scrotum

Organism: Homo sapiens
Source: DisGeNET, all sources
Class: Congenital Abnormality

Score 0.1 to 0.3 (57):
OPHN1, ARCN1, ATRX, CHRNG, DHCR7, ERCC2, NR5A1, GLI3, SNHG14, IRF6, STT3A, MT-ATP6, MYH3, NDN, PLOD1, POR, NECTIN1, RYR1, SNRPN, SOX9, SRD5A2, SRY, TCOF1, TSPYL1, MKRN3,
TRRAP, HERC2, POLR1C, MED12, MKRN3-AS1, PNPLA6, MAPRE2, CILK1, RAB18, GRIP1, KAT6B, ORC6, NPAP1, RAB3GAP2, SETBP1, SLC25A24, POLR1D, MAGEL2, CHD7, ALX4, ALG12, FRAS1, BLTP1, PHF6, TBC1D20,
PWAR1, STT3B, TUBB, SNORD115-1, FREM2, PWRN1, SNORD116-1

UMLS: C0431659
